Organism: Homo sapiens
Source: Harmonizome dataset GO Cellular Component Annotations 2015
Set type: cellular component

Genes (555):
CASC3, APOD, TPPP, RHBDD2, BICD1, RANGAP1, BRSK2, TYR, STK16, SEC23A, KAT5, NOX4, NOS1, PAFAH1B1, ZNF675, MT1E, PSEN2, PTGES2, CLN5, LAMC2, TRPC7, ABCA1, SNCA, KIF5B, TRAF7,
MT1H, MX1, SYT5, ASPSCR1, PREX1, SLC11A2, SLC39A12, SPATA32, VPS54, SLC2A12, CCDC78, INF2, GALNT6, VAMP5, MOB4, NANOS1, BUB1B, MTPN, FLOT2, NDRG1, ANK2, DCTN3, CDK2AP1, PTGES, MT2A,
RAD51C, ARFGEF2, HERC5, MYO1B, RAP1A, SPAST, PATJ, EIF4A2, CCR2, ALG2, HCRT, SLC2A10, BTK, LRAT, NDOR1, LMTK1, SELE, CHODL, SPAG9, SNF8, MAP1S, TSTD1, IGF2BP1, PTOV1, RPS6KB1,
PLEKHG5, MYO6, PHEX, FGFR3, RAB11A, PI4KB, CX3CR1, GSK3B, STK26, MLPH, AP1G1, PUM2, CD34, PTK2B, DAB1, MT3, DOK1, VAMP8, TMEM192, SET, CAPN6, PLN, PRKRA, MVP, SLC9A1,
RAB3C, LAMB1, TRIM37, PPM1F, AURKA, CSF1, HMGB2, USP33, KCNH2, STX16, HSP90B1, ZP3, SEPTIN12, DDX4, BNIP2, NEDD4, VTI1B, SLC39A13, NANOS3, HDAC6, PLCZ1, PKP4, EPHA5, GTPBP4, FAF1,
ATXN10, MTDH, FBXW8, CDC20, STX6, SORT1, CABP7, PRKCD, SRCAP, LDB3, TNKS2, S100A14, MT1B, FKBP4, CDKN3, AKAP6, ABCD1, CALCOCO2, RAPGEF2, SYT4, GDPD5, CEP43, MMD2, TAF8, SLC2A4,
NPC1, PSMC3, PER2, DNM3, EIF4H, IRAG1, MYO9B, CYLD, NRBP1, COPS5, SEC24A, ATP9A, ABL1, SH3RF1, TSPAN1, CHGA, PRKCZ, AIF1, UACA, GOLGA1, UNC45A, RASEF, TPD52L1, YWHAB, MOBP,
RARA, XRCC3, SNAPIN, TRAPPC2, CABP1, MAEL, RASA2, FZD5, DNM1L, LMTK2, AZIN2, ATP7B, FZD9, CA4, CLIC1, ACTN4, MEX3D, TRIP10, GSN, CDKN1A, RAP1GAP2, CUL7, PPARG, SCYL2, CEP250,
CDK4, KIF5A, TSNAX, DGAT2, TENM1, PDE9A, SNAP47, FAT1, RHPN2, RAB15, CDH1, STX7, STX8, EHD4, ANXA6, SERBP1, MAP2K2, RPS6, GALNT2, NCS1, RAC3, PCSK9, GSDMA, MCM3, RYR3,
SRC, VPS53, APEX1, SERPINF1, HIP1R, AXIN1, PDE2A, CHI3L1, CIDEB, NOS2, ZFTRAF1, REP15, PPIB, VAMP2, NDFIP2, BCL3, ZPR1, RAB8B, PRDX5, MAP3K4, STING1, TAMALIN, GALNT1, HFE, CHERP,
RASIP1, TEK, ANP32A, RNF128, FLNA, MYO16, TFRC, DAOA, PICALM, S100B, SORBS2, ANXA4, INSL3, VPS33A, CAMK2D, MS4A3, GPER1, CDK5R1, ARHGAP10, KRT18, KIRREL1, PCLAF, AGGF1, OBSL1, GLB1,
ADGRV1, ERBB2, MTMR14, UBQLN1, PLVAP, DOCK6, SEZ6, S100A4, RACK1, NANOS2, APP, GABARAP, CCN2, TOLLIP, AKAP13, PTPRM, HYAL2, CCL2, PACSIN1, SPIRE1, VTI1A, UCMA, WRNIP1, KCNA5, DLG1,
CLU, TRIM68, FBXL5, RAB5A, ANKRD13C, GALNT3, MAPK8IP1, RNF207, IGF2R, NDRG2, MOSPD1, M6PR, PKN3, TPD52, VCP, SLC17A3, SPP1, MRFAP1, RAB29, SNAP25, STC2, EIF2AK2, OLFM4, CENPF, ZFYVE1,
TLR4, AANAT, CAV1, CCAR1, MAL2, VPS52, PTPRR, TSNAXIP1, ITGA3, TRAF6, SIRT2, CDC25C, TRAF4, SPINK5, TGFA, AIFM1, MT1A, ITGB1BP1, VAPA, CTSB, AKAP4, CLINT1, MT1M, PDE4A, RAB40C,
HMOX1, LYN, STK33, GNB2, INPP5K, SNCG, TP53BP2, KPTN, NMRAL1, CYB5R4, FMN2, MLC1, TWF2, ATRAID, RTRAF, PRKN, APBA3, PNPLA8, APLP1, DNAJB6, UPF2, AGTR2, PLEKHF1, PTCH1, ARFGEF1,
EGFR, WDR44, VAMP7, CDK5RAP2, ATP9B, HEPH, CSNK1D, ACKR3, ARF1, P2RX4, ATN1, MALT1, NHLRC1, PRKCA, DYNC1I1, MAP7, CRIPTO, ATXN2, EHD3, CALR, ITM2C, CTIF, PRKCG, MAGI2, ZNF35,
CTNNB1, TF, HRNR, RAB4A, TRAIP, TSC2, MT1G, PRKCE, OAS2, NPPA, CKAP4, TNFSF13B, GAPDH, HRAS, ITGA2, MANF, YBX3, LCE1D, PLAAT3, COBL, GGN, CTLA4, UBQLN4, PSEN1, HMGCLL1,
CIB1, PTGDS, NFKBIE, PSTPIP1, WWC1, TWF1, VPS4A, FAM168B, SLC30A7, ACSL3, BAG5, PAK2, CALN1, ATP7A, PIKFYVE, SEPTIN9, PKN2, DMTN, SIPA1, LRPPRC, MAP2K1, PDE4B, RAD51, SEC31A, STX10,
PKHD1, USO1, TRAPPC2L, HIF1AN, SELENOM, DEPDC5, HHATL, NF2, SPIRE2, LPXN, CYFIP1, PRKACB, MOB2, SPMIP6, MAD2L1, ADCY10, SYNC, CAV2, S100A6, VPS33B, COPS8, CMYA5, TNFRSF1B, USP2, SEC24D,
TAF10, OPTN, ENPP3, RASD1, DGKI, ALDH1A2, INHBB, KLHL20, NEURL1, RASGRP3, CCNG1, EML1, TLK2, PICK1, MT1F, APC2, LIMS1, TARBP2, PTPN22, EHD2, EPN3, NDFIP1, THBS3, TMEM100, SEPTIN2,
S100A13, MYRIP, SLIRP, BSPRY, SEC23B, CYFIP2, RAB3B, TRIAP1, ARF5, ADD1, SERHL2, ECE1, CLIC4, CNP, SRFBP1, LNPEP, PLD1, GAK, RAB14, EIF3G, YWHAZ, NOCT, SEC24C, ANXA2, MAP6,
CERT1, HECTD3, FASLG, BDNF, APBA1, SEC24B, MT1X, USP20, NELL1, DCUN1D3, BIRC8, DNAJA1, CABP2, PLA2G5, STX4, ACHE, MAGEE1, ARF3, STMN2, PINK1, NOS1AP, RAB4B, RAB34, HCN4, CDK7,
BCL10, DPM2, GAD2, SLC34A1, AMFR

Gene set: perinuclear region of cytoplasm
Cytoplasm situated near, or occurring around, the nucleus. (Gene Ontology, GO_0048471)
Link: http://amigo.geneontology.org/amigo/term/GO:0048471
